Organism: Homo sapiens
Source: miEAA, NPInter mature

microRNAs (99):
hsa-miR-10a-3p, hsa-miR-10b-3p, hsa-miR-1224-3p, hsa-miR-1257, hsa-miR-125a-3p, hsa-miR-125b-1-3p, hsa-miR-125b-5p, hsa-miR-1267, hsa-miR-1272, hsa-miR-1284, hsa-miR-129-2-3p, hsa-miR-129-5p, hsa-miR-130a-3p, hsa-miR-137-3p, hsa-miR-138-2-3p, hsa-miR-143-3p, hsa-miR-149-3p, hsa-miR-151a-3p, hsa-miR-151b, hsa-miR-154-3p, hsa-miR-181b-3p, hsa-miR-184, hsa-miR-18a-3p, hsa-miR-18b-5p, hsa-miR-200c-3p,
hsa-miR-212-5p, hsa-miR-214-3p, hsa-miR-23a-3p, hsa-miR-23b-3p, hsa-miR-300, hsa-miR-301a-3p, hsa-miR-301b-3p, hsa-miR-30b-3p, hsa-miR-3116, hsa-miR-3120-3p, hsa-miR-3143, hsa-miR-3150a-3p, hsa-miR-3199, hsa-miR-320a-3p, hsa-miR-320b, hsa-miR-320c, hsa-miR-320d, hsa-miR-320e, hsa-miR-323b-3p, hsa-miR-324-3p, hsa-miR-328-3p, hsa-miR-330-3p, hsa-miR-339-5p, hsa-miR-34c-3p, hsa-miR-362-3p,
hsa-miR-367-3p, hsa-miR-369-3p, hsa-miR-374a-3p, hsa-miR-374b-3p, hsa-miR-374c-5p, hsa-miR-381-3p, hsa-miR-425-5p, hsa-miR-4262, hsa-miR-4291, hsa-miR-431-3p, hsa-miR-4316, hsa-miR-4319, hsa-miR-4429, hsa-miR-466, hsa-miR-4735-5p, hsa-miR-4770, hsa-miR-485-3p, hsa-miR-486-3p, hsa-miR-489-3p, hsa-miR-493-5p, hsa-miR-499a-3p, hsa-miR-511-5p, hsa-miR-513c-5p, hsa-miR-514b-3p, hsa-miR-520g-3p,
hsa-miR-520h, hsa-miR-532-3p, hsa-miR-548o-3p, hsa-miR-550a-3p, hsa-miR-5590-3p, hsa-miR-592, hsa-miR-600, hsa-miR-6088, hsa-miR-615-3p, hsa-miR-616-3p, hsa-miR-640, hsa-miR-652-3p, hsa-miR-655-3p, hsa-miR-6835-3p, hsa-miR-6884-5p, hsa-miR-708-3p, hsa-miR-760, hsa-miR-761, hsa-miR-874-3p, hsa-miR-9-3p, hsa-miR-9-5p, hsa-miR-922, hsa-miR-92a-1-5p, hsa-miR-92a-2-5p

microRNA set: MSI2
